Organism: Homo sapiens
Source: MSigDB 2026.2.Hs, Human Phenotype Ontology

Members (78):
- ACADVL (acyl-CoA dehydrogenase very long chain)
- ADNP (activity dependent neuroprotector homeobox)
- ALAD (aminolevulinate dehydratase)
- ALDH18A1 (aldehyde dehydrogenase 18 family member A1)
- ALG11 (ALG11 alpha-1,2-mannosyltransferase)
- APTX (aprataxin)
- ARG1 (arginase 1)
- CA5A (carbonic anhydrase 5A)
- CCM2 (CCM2 scaffold protein)
- CDC42BPB (CDC42 binding protein kinase beta)
- CDK13 (cyclin dependent kinase 13)
- CDK8 (cyclin dependent kinase 8)
- COQ2 (coenzyme Q2, polyprenyltransferase)
- CPOX (coproporphyrinogen oxidase)
- D2HGDH (D-2-hydroxyglutarate dehydrogenase)
- FAH (fumarylacetoacetate hydrolase)
- FGF13 (fibroblast growth factor 13)
- GAMT (guanidinoacetate N-methyltransferase)
- GK (glycerol kinase)
- HMGCL (3-hydroxy-3-methylglutaryl-CoA lyase)
- HNRNPK (heterogeneous nuclear ribonucleoprotein K)
- HS3ST6 (heparan sulfate-glucosamine 3-sulfotransferase 6)
- KRIT1 (KRIT1 ankyrin repeat containing)
- LBX1 (ladybird homeobox 1)
- MAN2B2 (mannosidase alpha class 2B member 2)
- MARK2 (microtubule affinity regulating kinase 2)
- MCCC1 (methylcrotonyl-CoA carboxylase subunit 1)
- MPV17 (mitochondrial inner membrane protein MPV17)
- MT-ATP6 (mitochondrially encoded ATP synthase 6)
- MT-CO1 (mitochondrially encoded cytochrome c oxidase I)
- MT-CO2 (mitochondrially encoded cytochrome c oxidase II)
- MT-CO3 (mitochondrially encoded cytochrome c oxidase III)
- MT-CYB (mitochondrially encoded cytochrome b)
- MT-ND1 (mitochondrially encoded NADH dehydrogenase 1)
- MT-ND2 (mitochondrially encoded NADH dehydrogenase 2)
- MT-ND3 (mitochondrially encoded NADH dehydrogenase 3)
- MT-ND4 (mitochondrially encoded NADH dehydrogenase 4)
- MT-ND5 (mitochondrially encoded NADH dehydrogenase 5)
- MT-ND6 (mitochondrially encoded NADH dehydrogenase 6)
- MT-TC (mitochondrially encoded tRNA cysteine)
- MT-TF (mitochondrially encoded tRNA phenylalanine)
- MT-TH (mitochondrially encoded tRNA histidine)
- MT-TK (mitochondrially encoded tRNA lysine)
- MT-TL1 (mitochondrially encoded tRNA leucine 1 (UUA/G))
- MT-TL2 (mitochondrially encoded tRNA leucine 2 (CUN))
- MT-TQ (mitochondrially encoded tRNA glutamine)
- MT-TS1 (mitochondrially encoded tRNA serine 1 (UCN))
- MT-TS2 (mitochondrially encoded tRNA serine 2 (AGU/C))
- MT-TV (mitochondrially encoded tRNA valine)
- MT-TW (mitochondrially encoded tRNA tryptophan)
- NAXD (NAD(P)HX dehydratase)
- NDC1 (NDC1 transmembrane nucleoporin)
- NDUFS1 (NADH:ubiquinone oxidoreductase core subunit S1)
- NDUFS7 (NADH:ubiquinone oxidoreductase core subunit S7)
- NEXMIF (neurite extension and migration factor)
- NFIX (nuclear factor I X)
- NLRC4 (NLR family CARD domain containing 4)
- NOTCH2NLC (notch 2 N-terminal like C)
- NSD1 (nuclear receptor binding SET domain protein 1)
- OTC (ornithine transcarbamylase)
- PDCD10 (programmed cell death 10)
- PIK3CA (phosphatidylinositol-4,5-bisphosphate 3-kinase catalytic subunit alpha)
- POGZ (pogo transposable element derived with ZNF domain)
- PTPMT1 (protein tyrosine phosphatase mitochondrial 1)
- RNH1 (ribonuclease/angiogenin inhibitor 1)
- SEC61A1 (SEC61 translocon subunit alpha 1)
- SEL1L (SEL1L adaptor subunit of SYVN1 ubiquitin ligase)
- SHANK3 (SH3 and multiple ankyrin repeat domains 3)
- SLC25A15 (solute carrier family 25 member 15)
- SLC5A6 (solute carrier family 5 member 6)
- SMPD1 (sphingomyelin phosphodiesterase 1)
- SUOX (sulfite oxidase)
- TOP2B (DNA topoisomerase II beta)
- TTR (transthyretin)
- UNC13A (unc-13 homolog A)
- UNC45A (unc-45 myosin chaperone A)
- UQCRC2 (ubiquinol-cytochrome c reductase core protein 2)
- ZEB2 (zinc finger E-box binding homeobox 2)

Gene set: HP_EPISODIC_VOMITING
Episodic vomiting. Paroxysmal, recurrent episodes of vomiting. [https://orcid.org/0000-0002-0736-9199]
Exact source: HP:0002572
